U2AF complex
Candida parapsilosis CDC317, Gene Ontology annotations

A heterodimeric protein complex consisting of conserved large and small U2AF subunits that contributes to spliceosomal RNA splicing by binding to consensus sequences at the 3' splice site. U2AF is required to stabilize the association of the U2 snRNP with the branch point.

Identifier: GO:0089701
Synonyms: U2 accessory factor; U2AF
Parent terms: is a nuclear protein-containing complex
Aspect: cellular component
Evidence codes: IEA electronic annotation

Genes annotated directly (2):
- CPAR2_108080 (splicing factor SR family protein): part of, IEA
- CPAR2_212240 (uncharacterized protein): part of, IEA
